Organism: Homo sapiens
Source: Enrichr library HuBMAP ASCTplusB augmented 2022
Set type: marker genes of a cell type
Resource: https://hubmapconsortium.github.io/ccf-asct-reporter/

Genes (101):
ABCC8 ACKR1 ACTL6B ADAMTSL2 ADRA2A AGR3 ANKRD65 APLNR AQP4 ARHGEF15 ASCL1 ATP13A4 BEND5 C1orf87 C2CD4B CA3 CALCA CCDC92B CCL14 CCL21 CCM2L CD34 CELF3 CFAP65 CFAP90
CFAP95 CHGA CHGB CHRNB2 CIMAP3 CIMIP1 CLDN5 CLIC6 CNTN4 CNTN6 COX4I2 CR392000.1 CRTAC1 CXCL17 CYYR1 DEUP1 DNAI2 DYNLT5 ECRG4 EFCC1 EGFL6 ERG FAM3B FBN3 FHL5
FXYD6 GJA4 GLOD5 GNA14 GRP HEY2 HPSE2 IL20RA INSM1 ITGA9 KCNA5 KCNK17 KCNMB2 KIF19 KL KLK11 LPL LTF LYVE1 MFSD6L MS4A8 NR0B2 NSG2 PCDH17 PIP5K1B
PLVAP PROM1 PRR15L PTPRT RAI2 RAMP2 RAMP3 REM1 RIIAD1 RIMBP2 RXRG SCGN SCNN1B SCNN1G SFRP2 SLC24A3 SLC6A1 SMOC2 SPAG6 SPARCL1 SYP SYT4 TCEAL2 TDRD10 TFF3
VWA5B2

Gene set: Dense-Core Granulated Cell Of Epithelium Of trachea - Respiratory System
